Hist1h2bb (H2B clustered histone 3)
Mus musculus, RegNetwork

Targets (11):
- Hdac10 (histone deacetylase 10)
- Hdac7 (histone deacetylase 7)
- Hdac2 (histone deacetylase 2)
- Hdac5 (histone deacetylase 5)
- Hdac9 (histone deacetylase 9)
- Hdac4 (histone deacetylase 4)
- Hdac11 (histone deacetylase 11)
- Hdac1 (histone deacetylase 1)
- Hdac6 (histone deacetylase 6)
- Hdac3 (histone deacetylase 3)
- Hdac8 (histone deacetylase 8)
